# STAT5A (signal transducer and activator of transcription 5A)

Organism: Homo sapiens
Source: TransmiR v3, literature

Activated microRNAs (13):
- hsa-mir-92a-1: PMID 22389215
- hsa-mir-155: LX‐2, ChIP, Luciferase reporter assay; PMID 30091834, 23676217
- hsa-mir-202: K562, ChIP, Luciferase reporter assay; PMID 31952546
- hsa-mir-4281: HEK-293T, Luciferase reporter assay; PMID 29282311
- hsa-mir-20a: PMID 22389215
- hsa-mir-146b: PMID 24762632
- hsa-mir-19b-1: PMID 22389215
- hsa-mir-18a: PMID 22389215
- hsa-mir-19a: PMID 22389215
- hsa-mir-96: PMID 25873390
- hsa-mir-183: PMID 25873390
- hsa-mir-17: PMID 22389215
- hsa-mir-182: MCF7;MDA-MB-231, ChIP; PMID 36905318, 25873390

Repressed microRNAs (5):
- hsa-mir-15a: PMID 20008792
- hsa-mir-15b: PMID 20008792
- hsa-mir-16: PMID 20008792
- hsa-mir-195: PMID 20008792
- hsa-mir-22: PMID 26244872
